Gene set: Decreased projection of midface
Species: Homo sapiens
Database: Enrichr library DisGeNET
Set type: genes associated with a disease
Resource: https://www.disgenet.org

Genes (157):
A2ML1, ACAN, AGL, AMPD2, ANTXR1, ATP6V0A2, ATRX, B3GALT6, B3GAT3, B4GALT7, BANF1, BCL11A, BMP4, BRAF, BUB1B, CANT1, CCDC8, CDKN1C, CEP120, CHST3, CILK1, COL11A1, COL11A2, COL1A1, COL1A2,
COL2A1, COX7B, CTSK, CUL7, DCHS1, DDR2, DEAF1, DLX4, DVL1, DVL3, EBP, EFTUD2, EHMT1, ELN, ERF, FAM20C, FAT4, FGFR1, FGFR2, FGFR3, FIBP, FLII, FLNA, FLNB, FOXC1,
FZD2, GABRD, GLI2, H19, H19-ICR, HCCS, HDAC4, HECW2, HSPA9, IFT52, IGF2, IQSEC2, KAT6B, KCNAB2, KCNQ1, KCNQ1OT1, KIF1A, KIF22, KRAS, LBR, LIFR, LINS1, LMNA, LRP2, LRPPRC,
LTBP4, LZTR1, MAF, MAN2B1, MECP2, MEGF8, MGP, MLXIPL, MTOR, NDUFB11, NECTIN1, NF1, NFIX, NRAS, NSD1, NXN, OBSL1, P4HB, PDE4D, PDGFRB, PEX1, PIGV, PIK3R1, PITX2, POGZ,
POLR1A, POLR1C, POLR1D, POMGNT1, POP1, POR, POU1F1, PRDM16, PRKAR1A, PTCH1, PTPN11, PTRH2, PYCR1, RAB23, RAB3GAP1, RAB3GAP2, RAF1, RAI1, RASA2, RERE, RIT1, ROR2, RPS28, RRAS, RUNX2,
SATB2, SEC23A, SEC24D, SERPINH1, SETBP1, SF3B4, SHH, SIX3, SKI, SLC26A2, SLC35D1, SLC6A8, SMAD4, SMCHD1, SOS1, SOS2, SOST, SOX11, SP7, TBL1XR1, TBX1, TCOF1, TMCO1, TSR2, UBE2A,
WAC, WDR73, WNT5A, YME1L1, ZBTB20, ZNF592, ZNHIT3
